# selective serotonin uptake inhibitor drug pathway

Organism: Homo sapiens
Source: Rat Genome Database Pathway Ontology annotations
Evidence codes: ISO sequence orthology

The pharmacokinetics and pharmacodynamics of selective serotonin uptake  inhibitor drugs.

Genes annotated directly (1):
- SLC6A4 (solute carrier family 6 member 4): ISO PMID:12220705

Further genes annotated to more specific terms (38):
ADRA1A, AOX1, ATP1A1, ATP1A2, ATP1A3, ATP1A4, ATP1B1, ATP1B2, ATP1B3, ATP1B4, CACNA1A, CACNA2D2, CACNB1, CHRNA4, CHRNB2, CYP2C19, CYP2C9, CYP2D6, CYP3A4, CYP3A5, CYP3A7, DRD1, FXYD2, GRIN1, GRIN2A,
GRIN3A, HTR1A, KCND2, KCNIP2, MAOA, MAOB, OPRM1, PCSK2, POMC, SCN10A, SCN1B, SLC6A2, SLC6A3

Identifier: PW:0002115
Parent terms: is a antidepressant drug pathway
Child terms with annotated genes: fluoxetine drug pathway (35); escitalopram drug pathway (30); citalopram drug pathway (36)
